Organism: Homo sapiens
Source: miEAA, miRPathDB GO Cellular component mature

microRNAs (2):
hsa-miR-17-3p, hsa-miR-221-3p

microRNA set: inclusion body
